Organism: Danio rerio
Source: Gene Ontology annotations
Aspect: molecular function
Evidence codes: IBA biological aspect of ancestor

Genes annotated directly (1):
- slbp: enables, IBA

GO term: histone pre-mRNA stem-loop binding
Binding to a conserved stem-loop structure found in histone pre-mRNAs.
Identifier: GO:0071207
Parent terms: is a pre-mRNA binding
